margin
Danio rerio, ZFIN single-gene phenotypes, by affected structure or process

Embryonic structure, the edge of the blastoderm.

Identifier: ZFA:0000038
Parent terms: is a embryonic structure
Child terms with annotated genes: noninvoluting endocytic marginal cell cluster (1)
Aspect: zebrafish anatomy

Genes whose perturbation gives this phenotype (39):
- ptk2ab (protein tyrosine kinase 2ab): (actin filament bundle decreased amount) WT + MO6-ptk2ab ZDB-PUB-200226-12
- araf (A-Raf proto-oncogene, serine/threonine kinase): (increased thickness) TU + MO1-araf + MO2-araf ZDB-PUB-130423-15
- wnt8a (wingless-type MMTV integration site family, member 8a): (decreased distribution) WT + MO1-wnt8a + MO2-wnt8a ZDB-PUB-111129-1; (decreased amount) wnt8a<nub20/nub20> (AB) ZDB-PUB-171207-2; (decreased distribution) wnt8a<nub20/nub20> (AB) ZDB-PUB-171207-2; 4 more
- acvr1ba (activin A receptor type 1Ba): (decreased amount) acvr1ba<t03pm/t03pm> ZDB-PUB-220924-36
- prr7 (proline rich 7 (synaptic)): (increased amount) w25Tg + MO1-prr7 ZDB-PUB-171019-21
- grip2a (glutamate receptor interacting protein 2a): (spatial pattern) grip2a<p06ucal> ZDB-PUB-160217-1; (spatial pattern) grip2a<p08ajug> ZDB-PUB-160217-1; (spatial pattern) grip2a<t2800> ZDB-PUB-160217-1
- nanog (nanog homeobox): (constricted) TU + MO1-nanog ZDB-PUB-120326-3; (constricted) TU + MO2-nanog ZDB-PUB-120326-3
- vgll4a (vestigial-like family member 4a): (spatial pattern) vgll4a<cbm23/cbm23> (AB/TU) ZDB-PUB-240306-14
- lbx2 (ladybird homeobox 2): (ventral region decreased amount) AB/TU + MO4-tp53 + MO6-lbx2 + MO7-lbx2 ZDB-PUB-141106-9; (ventral region decreased distribution) AB/TU + MO4-tp53 + MO6-lbx2 + MO7-lbx2 ZDB-PUB-141106-9; (ventral region decreased amount) AB/TU + MO4-tp53 + MO5-lbx2 + MO8-lbx2 ZDB-PUB-141106-9; 1 more
- mxtx2 (mix-type homeobox gene 2): (irregular spatial pattern) WT + MO1-mxtx2 ZDB-PUB-071227-13; (morphology) WT + MO1-mxtx2 ZDB-PUB-071227-13; (constricted) TU + MO1-mxtx2 ZDB-PUB-120326-3
- tdgf1 (teratocarcinoma-derived growth factor 1): (decreased amount) tdgf1<tz257/tz257> ZDB-PUB-220924-36; (decreased amount) TU + CRISPR4-tdgf1 + CRISPR5-tdgf1 ZDB-PUB-220924-36; (dorsal region absent) tdgf1<tz257/tz257> ZDB-PUB-160823-6; 3 more
- dun: (ventral region transparent) dun<p15uzat/p15uzat> ZDB-PUB-200422-61
- smad4a (SMAD family member 4a): (spatial pattern) smad4a<fci101/fci101> ZDB-PUB-211106-4; (increased amount) smad4a<fci101/fci101> ZDB-PUB-211106-4
- foxh1 (forkhead box H1): (decreased amount) foxh1<m768/m768> ZDB-PUB-151201-2
- marcksb (myristoylated alanine-rich protein kinase C substrate b): (ventral region decreased distribution) AB + MO1-marcksb ZDB-PUB-190924-12
- tnfsf18 (TNF superfamily member 18): (poorly differentiated) WT + MO2-tnfsf18 ZDB-PUB-090716-24
- piwil2 (piwi-like RNA-mediated gene silencing 2): (decreased amount) AB + MO1-piwil2 ZDB-PUB-110609-33
- bptf (bromodomain PHD finger transcription factor): (decreased amount) TU + MO2-bptf + MO3-bptf ZDB-PUB-150605-3; (absent) TU + MO2-bptf + MO3-bptf ZDB-PUB-150605-3
- lft1 (lefty1): (increased amount) lft1<a145/a145> ZDB-PUB-171208-5; (increased distribution) lft1<a145/a145> ZDB-PUB-171208-5; (spatial pattern) lft1<a145/a145> ZDB-PUB-171208-5
- cep128 (centrosomal protein 128): (decreased amount) AB/TL + MO1-cep128 ZDB-PUB-180308-6
- diaph2 (diaphanous related formin 2): (filamentous actin decreased amount) WT + MO2-diaph2 ZDB-PUB-081028-11; (bleb absent) WT + MO2-diaph2 ZDB-PUB-081028-11
- ephb4b (eph receptor B4b): (decreased amount) ephb4b<tsu25/+> ZDB-PUB-160612-7; (absent) ephb4b<tsu25/tsu25> ZDB-PUB-160612-7
- gdf3 (growth differentiation factor 3): (dorsal region absent) gdf3<pr05/pr05> ZDB-PUB-171117-7; (absent) gdf3<pr05/pr05> ZDB-PUB-171117-7; (decreased amount) gdf3<a165/+> (AB/TL) ZDB-PUB-171117-8; 8 more
- mapk3 (mitogen-activated protein kinase 3): (disorganized) WT + MO3-mapk3 ZDB-PUB-080501-2
- mixl1 (Mix paired-like homeobox): (decreased amount) WT + MO1-mixl1 ZDB-PUB-171226-1
- tbxta (T-box transcription factor Ta): (decreased distribution) WT + MO1-tbxta ZDB-PUB-200430-5
- klf2a (KLF transcription factor 2a): (presumptive mesoderm differentiated) AB/TL + MO1-klf2a ZDB-PUB-131218-14
- tbx6 (T-box transcription factor 6): (dorsal region absent) tbx6<sud102/sud102> ZDB-PUB-190826-12
- tbx16 (T-box transcription factor 16): (increased distribution) WT + MO3-tbx16 ZDB-PUB-200430-5
- hwa (huluwa): (increased thickness) hwa<tsu01sm> ZDB-PUB-181127-52
- klf2b (KLF transcription factor 2b): (presumptive mesoderm differentiated) AB/TL + MO1-klf2b ZDB-PUB-131218-14
- ndr1 (nodal-related 1): (spatial pattern) ndr1<cz35/cz35> ZDB-PUB-171208-5; (decreased distribution) ndr1<cz35/cz35> ZDB-PUB-171208-5; (decreased amount) ndr1<cz35/cz35> ZDB-PUB-171208-5
- admp (anti-dorsalizing morphogenic protein): (anterior region increased distribution) TU + MO2-admp ZDB-PUB-200221-16; (anterior region increased distribution) admp<ioz10/ioz10> (TU) ZDB-PUB-200221-16
- cdx4 (caudal type homeobox 4): (absent) cdx4<tv205c/tv205c> ZDB-PUB-150904-2
- git2a (GIT ArfGAP 2a): (constricted) AB + MO1-git2a ZDB-PUB-101108-1
- slc30a1a (solute carrier family 30 member 1a): (zinc(2+) decreased amount) WT + MO1-slc30a1a + MO4-tp53 ZDB-PUB-200403-148; (zinc(2+) decreased amount) slc30a1a<sa17/sa17> (TL) ZDB-PUB-200403-148; (decreased amount) slc30a1a<sa17/sa17> (TL) ZDB-PUB-200403-148; 1 more
- bmp2b (bone morphogenetic protein 2b): (anterior region decreased distribution) TU + MO1-bmp2b ZDB-PUB-200221-16
- amer1 (APC membrane recruitment protein 1): (increased amount) w25Tg/+ + MO3-amer1 ZDB-PUB-190712-5
- ctnnb2 (catenin, beta 2): (decreased amount) w25Tg/+ + MO2-ctnnb2 ZDB-PUB-190712-5
